forearm undergrowth
Homo sapiens, Harmonizome dataset HPO Gene-Disease Associations

Forearm shortening because of underdevelopment of one or more bones of the forearm. (Human Phenotype Ontology, HP_0009821)

Link: http://compbio.charite.de/hpoweb/showterm?id=HP:0009821
Set type: phenotype
Association: gene-phenotype associations by mapping disease genes to disease phenotypes
Measurement: association by data aggregation

Genes (36):
ATR, B2M, BMPR1B, CHD7, CHST3, COL2A1, DHODH, DYNC2H1, EIF4A3, FGF10, FGFR2, FGFR3, GDF5, HOXD13, IHH, JAG1, LRP4, NIPBL, NPR2, PIGT, RAD51C, RBM10, RECQL4, RPL26, RPS19,
SALL4, SCARF2, SEMA3E, SF3B4, SHOX, SLX4, TBX3, TBX5, TRIP11, WNT7A, ZBTB16
